Organism: Rattus norvegicus
Source: Gene Ontology annotations
Aspect: biological process
Evidence codes: IEA electronic annotation

Genes annotated directly (1):
- Slc25a35 (solute carrier family 25, member 35): involved in, IEA

GO term: phosphoenolpyruvate transmembrane transport
The directed movement of phosphoenolpytuvate across a membrane.
Identifier: GO:0089722
Parent terms: is a phosphoenolpyruvate transport; is a carboxylic acid transmembrane transport
